Organism: Homo sapiens
Source: Harmonizome dataset KEGG Pathways
Set type: pathway
Association: protein-pathway associations from curated pathways
Measurement: association by literature curation

Genes (42):
PIK3R3, PRKCE, ADIPOQ, PDX1, PIK3R1, PIK3CG, MAPK1, SLC2A2, ABCC8, IRS4, PIK3R2, PIK3CB, CACNA1D, CACNA1B, SOCS2, PIK3CA, MAPK3, MAPK9, CACNA1G, CACNA1A, MAPK8, IRS2, PIK3CD, PRKCD, KCNJ11,
IRS1, SLC2A4, INS, TNF, CACNA1C, PIK3R5, IKBKB, SOCS3, GCK, MAFA, MAPK10, PKLR, PRKCZ, SOCS4, INSR, CACNA1E, SOCS1

Set: type ii diabetes mellitus
A subclass of DIABETES MELLITUS that is not INSULIN-responsive or dependent (NIDDM). It is characterized initially by INSULIN RESISTANCE and HYPERINSULINEMIA; and eventually by GLUCOSE INTOLERANCE; HYPERGLYCEMIA; and overt diabetes. Type II diabetes mellitus is no longer considered a disease exclusively found in adults. Patients seldom develop KETOSIS but often exhibit OBESITY.. A type of diabetes mellitus that is characterized by insulin resistance or desensitization and increased blood glucose levels. This is a chronic disease that can develop gradually over the life of a patient and can be linked to both environmental factors and heredity. (Experimental Factor Ontology, EFO_0001360)
Link: http://www.genome.jp/kegg/pathway/hsa/hsa04930.html
